# retinoic acid metabolic process (GO:0042573)

Organism: Homo sapiens
Source: miEAA, GO Annotations indirect mature

microRNAs (166):
hsa-let-7a-3p, hsa-let-7b-3p, hsa-let-7f-1-3p, hsa-let-7f-2-3p, hsa-miR-103a-3p, hsa-miR-107, hsa-miR-10a-5p, hsa-miR-1178-3p, hsa-miR-1185-1-3p, hsa-miR-1185-2-3p, hsa-miR-122-5p, hsa-miR-1224-5p, hsa-miR-1273h-3p, hsa-miR-1277-5p, hsa-miR-129-5p, hsa-miR-1299, hsa-miR-1304-3p, hsa-miR-1304-5p, hsa-miR-132-3p, hsa-miR-147a, hsa-miR-152-5p, hsa-miR-155-5p, hsa-miR-15a-5p, hsa-miR-15b-5p, hsa-miR-16-2-3p,
hsa-miR-16-5p, hsa-miR-182-3p, hsa-miR-187-5p, hsa-miR-190a-3p, hsa-miR-193b-3p, hsa-miR-195-3p, hsa-miR-195-5p, hsa-miR-204-5p, hsa-miR-211-5p, hsa-miR-2115-5p, hsa-miR-223-5p, hsa-miR-2355-5p, hsa-miR-27b-3p, hsa-miR-297, hsa-miR-300, hsa-miR-3149, hsa-miR-3156-3p, hsa-miR-3158-5p, hsa-miR-3161, hsa-miR-3166, hsa-miR-3187-3p, hsa-miR-3189-5p, hsa-miR-3191-5p, hsa-miR-329-3p, hsa-miR-335-5p,
hsa-miR-34b-3p, hsa-miR-362-3p, hsa-miR-3663-5p, hsa-miR-3671, hsa-miR-3679-3p, hsa-miR-3690, hsa-miR-376a-3p, hsa-miR-376b-3p, hsa-miR-381-3p, hsa-miR-3912-5p, hsa-miR-3915, hsa-miR-3924, hsa-miR-3928-3p, hsa-miR-3941, hsa-miR-3942-5p, hsa-miR-424-5p, hsa-miR-4254, hsa-miR-4268, hsa-miR-4280, hsa-miR-4287, hsa-miR-4301, hsa-miR-4418, hsa-miR-4435, hsa-miR-4438, hsa-miR-4476,
hsa-miR-4524a-5p, hsa-miR-4524b-5p, hsa-miR-4527, hsa-miR-4533, hsa-miR-4652-3p, hsa-miR-4666a-3p, hsa-miR-4667-3p, hsa-miR-4685-3p, hsa-miR-4689, hsa-miR-4701-5p, hsa-miR-4703-5p, hsa-miR-4705, hsa-miR-4716-5p, hsa-miR-4731-5p, hsa-miR-4732-3p, hsa-miR-4733-5p, hsa-miR-4749-3p, hsa-miR-4755-3p, hsa-miR-4758-3p, hsa-miR-4768-5p, hsa-miR-4771, hsa-miR-4781-3p, hsa-miR-4789-5p, hsa-miR-4802-3p, hsa-miR-497-5p,
hsa-miR-5002-5p, hsa-miR-5011-5p, hsa-miR-503-5p, hsa-miR-504-3p, hsa-miR-5089-5p, hsa-miR-509-3-5p, hsa-miR-509-5p, hsa-miR-511-3p, hsa-miR-516a-3p, hsa-miR-516b-3p, hsa-miR-5193, hsa-miR-548s, hsa-miR-5580-3p, hsa-miR-5589-5p, hsa-miR-562, hsa-miR-567, hsa-miR-568, hsa-miR-5697, hsa-miR-5699-5p, hsa-miR-588, hsa-miR-589-3p, hsa-miR-597-3p, hsa-miR-599, hsa-miR-603, hsa-miR-607,
hsa-miR-6078, hsa-miR-6128, hsa-miR-6131, hsa-miR-615-3p, hsa-miR-619-5p, hsa-miR-621, hsa-miR-646, hsa-miR-6503-5p, hsa-miR-6504-3p, hsa-miR-6506-5p, hsa-miR-660-3p, hsa-miR-6728-3p, hsa-miR-6749-3p, hsa-miR-6749-5p, hsa-miR-6753-3p, hsa-miR-6757-3p, hsa-miR-6793-3p, hsa-miR-6807-5p, hsa-miR-6809-3p, hsa-miR-6826-5p, hsa-miR-6832-3p, hsa-miR-6833-3p, hsa-miR-6838-5p, hsa-miR-6854-5p, hsa-miR-6858-5p,
hsa-miR-6876-5p, hsa-miR-6881-3p, hsa-miR-6887-3p, hsa-miR-6890-3p, hsa-miR-7-5p, hsa-miR-7107-3p, hsa-miR-7151-3p, hsa-miR-7162-5p, hsa-miR-7705, hsa-miR-8485, hsa-miR-874-5p, hsa-miR-875-3p, hsa-miR-877-3p, hsa-miR-9-5p, hsa-miR-942-3p, hsa-miR-98-3p
